Organism: Homo sapiens
Source: Rat Genome Database disease ontology annotations
Evidence codes: IAGP association of genotype and phenotype

Genes annotated directly (1):
- OTULIN (OTU deubiquitinase with linear linkage specificity): IAGP from ClinVar; IAGP from OMIM

Disease: autosomal dominant autoinflammation, panniculitis, and dermatosis syndrome
An autoinflammation, panniculitis, and dermatosis syndrome characterized by the onset of autoinflammatory features in infancy, including fever, aseptic skin lesions, panniculitis, and poor wound healing that has material basis in heterozygous dominant-negative mutation in the OTULIN gene on chromosome 5p15.
Identifier: DOID:0061169
Parent terms: is a autosomal dominant disease; is a autoinflammation, panniculitis, and dermatosis syndrome
